# AP resistance 283 significant gene list

Organism: Homo sapiens
Source: Enrichr library Enrichr Users Contributed Lists 2020
Set type: gene lists contributed by users
Resource: https://maayanlab.cloud/Enrichr

Genes (222):
ACACA, ACTR5, ADAMTS6, ADAT1, AKAP1, AKAP9, ALDH3B1, ALKBH7, AMIGO1, ANKFY1, ARHGAP18, ARHGAP39, ARHGEF7, ASB13, ASCC3, ATPAF2, ATRAID, BAMBI, BBC3, BLCAP, BRIP1, BUD13, C2CD2, CAMK2N2, CASD1,
CCAR1, CDCA3, CDK1, CDK6, CDKN2D, CDO1, CEP135, CEPT1, CHMP1B, CLDN20, CNOT4, CNOT7, CNTF, COG5, COIL, COTL1, CPT2, CRLF3, CRTAP, CSRNP1, DAG1, DCDC2B, DDRGK1, DEPDC5, DGCR2,
DGKA, DLG1, DNAJC27, DRAM2, EAF2, EFCAB14, EGR1, EHMT1, EP400, ERCC4, ERLIN1, ETNK1, FADS2, FAM120C, FAM13B, FANCD2, FAS, FBXO3, FITM2, FLOT1, FLYWCH1, FNBP4, FOXK2, FTO, GABRE,
GADD45A, GALR3, GCH1, GEN1, GID4, GLG1, GNAT2, GPCPD1, GPHN, GPSM3, HADHA, HFE, HIPK1, HSDL2, IBA57, IER3, IER5, IK, IL2RG, IMPDH2, INSL6, INTS3, INVS, KAT2A, KCNQ1OT1,
KIF16B, KIF1C, KIF24, KLF6, KLHL9, KRAS, LAPTM5, LARP1, LIG3, LIPE, LONP2, LPCAT1, LRP5, LRRC45, LRRC49, MAP4K5, MCL1, MDFIC, METTL25, MIA, MICAL1, MOB4, MRM1, MRS2, MTMR4,
MYH10, NACA, NAP1L1, NAPG, NBAS, NFATC3, NKIRAS1, NKIRAS2, NSF, NT5M, NUP188, OGDH, PAFAH2, PCNP, PDP1, PI4KA, PIK3R3, PIK3R4, PLOD1, PLTP, PNRC2, POFUT2, POMT2, PP2D1, PPIF,
PPIL4, PPP1R35, PRG4, PRKCSH, PSMD8, PTP4A2, PYGB, QSER1, RAB13, RAD52, RALGAPA1, RAPGEF1, RAPGEF6, RHNO1, RHOT1, RILPL1, RNF14, RPL31, RPS19, RPS26, RPS26P11, RRAD, RSPRY1, RUNDC1, RUNX2,
RWDD2A, SAP130, SCO1, SDCBP2, SETDB1, SFXN5, SKIDA1, SLC25A2, SLC25A36, SLC39A9, SLC44A2, SMAD7, SMARCA4, SMC6, SMNDC1, SREBF1, SRP14, SRSF11, STX12, SUSD3, TAX1BP1, TBC1D5, TDG, TEX2, TEX264,
TFG, THAP2, TLCD1, TLK1, TMED10, TMED3, TMEM39A, TMEM71, TRIM25, TRIM65, TSHZ1, TTC21B, TTLL5, TTYH3, UAP1L1, UBC, UBL7, ULK1, WTAP, XPO7, ZFAND5, ZFPM1
